Organism: Mus musculus
Source: miEAA, miRTarBase mature

microRNAs (1):
mmu-miR-15a-5p

microRNA set: Daam2
